Set: regulation of chemokine activity (GO:1900136)
Species: Danio rerio
Database: FishEnrichr library GO Biological Process GeneRIF Predicted zscore
Set type: genes predicted for the term from their co-expression with genes already linked to it

Genes (60):
- atp1a1a.5 (ATPase Na+/K+ transporting subunit alpha 1a, tandem duplicate 5)
- boc (BOC cell adhesion associated, oncogene regulated)
- col18a1a (collagen type XVIII alpha 1 chain a)
- col2a1b (collagen, type II, alpha 1b)
- crabp2a (cellular retinoic acid binding protein 2, a)
- dla (deltaA)
- dlc (deltaC)
- dld (deltaD)
- ednraa (endothelin receptor type Aa)
- erbb3b (erb-b2 receptor tyrosine kinase 3b)
- ewsr1a (EWS RNA binding protein 1a)
- fgfr2 (fibroblast growth factor receptor 2)
- foxc1a (forkhead box C1a)
- foxc1b (forkhead box C1b)
- gata2a (GATA binding protein 2a)
- gli2a (GLI family zinc finger 2a)
- hbaa1 (hemoglobin, alpha adult 1)
- hnf1ba (HNF1 homeobox Ba)
- hoxb4a (homeobox B4a)
- hoxc9a (homeobox C9a)
- hoxd4a (homeobox D4a)
- id3 (inhibitor of DNA binding 3)
- il7r (interleukin 7 receptor)
- inppl1a (inositol polyphosphate phosphatase like 1a)
- isl2a (ISL LIM homeobox 2a)
- lrp2a (low density lipoprotein receptor-related protein 2a)
- mavs (mitochondrial antiviral signaling protein)
- mdka (midkine a)
- meis3 (myeloid ecotropic viral integration site 3)
- naca (nascent polypeptide associated complex subunit alpha)
- net1 (neuroepithelial cell transforming 1)
- neurog1 (neurogenin 1)
- nod2 (nucleotide-binding oligomerization domain containing 2)
- notch3 (notch receptor 3)
- pax8 (paired box 8)
- phox2bb (paired like homeobox 2Bb)
- plod1a (procollagen-lysine, 2-oxoglutarate 5-dioxygenase 1a)
- ren (renin)
- rhoaa (ras homolog gene family, member Aa)
- rpl22 (ribosomal protein L22)
- rpl22l1 (ribosomal protein L22-like 1)
- rpl3 (ribosomal protein L3)
- rpl36 (ribosomal protein L36)
- rpl5a (ribosomal protein L5a)
- rps19 (ribosomal protein S19)
- slc12a3 (solute carrier family 12 member 3)
- slc26a6l1 (solute carrier family 26 member 6, like 1)
- slc4a2a (solute carrier family 4 member 2a)
- slc5a12 (solute carrier family 5 member 12)
- slc9a3.2 (solute carrier family 9 member A3, tandem duplicate 2)
- smad1 (SMAD family member 1)
- socs1a (suppressor of cytokine signaling 1a)
- stab2 (stabilin 2)
- tbx2b (T-box transcription factor 2b)
- tfap2a (transcription factor AP-2 alpha)
- tmsb4x (thymosin beta 4 X-linked)
- tnnt3a (troponin T type 3a (skeletal, fast))
- wls (Wnt ligand secretion mediator)
- wnt9b (wingless-type MMTV integration site family, member 9B)
- yap1 (Yes1 associated transcriptional regulator)
